Transcription factor: TEAD1 (TEA domain transcription factor 1)
Species: Homo sapiens
Database: DoRothEA
Confidence scale: A (highest, curated) to E (lowest, predicted from motifs or co-expression)

Confidence C, positive mode of regulation (128):
DGKB, SPIDR, SORBS2, CAST, TGFB2, DLGAP1, TENM3, CALD1, UBE2H, FTO, NEK7, SEMA3C, INPP4B, CACNA2D1, TGFBR3, MBNL2, MICAL2, AHNAK, QTMAN, RTN4, NAIP, DLC1, LAMC1, SASH1, RASAL2,
SEMA3D, TMEM245, SH3BP4, SMYD3, FLNB, OSBPL9, ARHGAP35, PDGFC, ITSN1, TANC1, GMDS, HDAC9, CAMK2D, ADGRL2, VPS13D, ANK3, FEZ2, ARHGAP24, LIMCH1, ANO6, ASAP2, KCNMA1, LAMC2, PALLD, TCF4,
RB1CC1, SVIL, SAMD4A, UACA, CRIM1, SCHIP1, PRUNE2, EGFR, SHROOM3, KDM4C, PDLIM5, PRKAG2, PTPRM, RBMS3, PBX1, FRMD6, RERE, FHIP1A, DST, TACC1, CNOT1, MSLN, ARNT2, SORCS2, WWC2,
YAP1, AFAP1, PRICKLE2, MYLK, ITGB1, SORBS1, APBB2, MAML2, PCYT1A, PDE4D, LPP, CLIP4, ITGA1, SPTBN1, DNMBP, RBMS1, FHL2, EML1, DENND2B, BCAR3, MBNL1, ARHGAP29, CAPN2, NRXN3, EPS8,
CLIC5, PTPN14, RAPGEF2, RARB, CTNNA1, AMOTL2, JCAD, PAM, KIF13A, NAV2, FMN2, TLN2, TRIO, WWTR1, KTN1, NRP2, GULP1, FAT1, ASAP1, NDST1, STARD13, EXT1, TIAM2, MACF1, DAAM1,
PRKCH, PARD3B, PDE4B
